Set: SERUM RESPONSE FB DOWN
Species: Homo sapiens
Database: SignatureDB (Staudt laboratory)

Genes (203):
- ABHD14B
- ACCS
- ACIN1
- ACSL3
- ACSS2
- ADD3
- ANKRD12
- APOD
- APP
- ARHGAP12
- ARHGEF3
- ARID5B
- ARMCX3
- ARPC4
- ARSD
- ATP6V0A1
- AXIN2
- BBC3
- BCL6
- BDH2
- BHLHE40
- DEPP1
- WBP1L
- C17orf58
- C1orf198
- C1S
- MIMS2
- SMIM14
- FAXDC2
- CREBRF
- IGIP
- CPED1
- CALCOCO1
- CAMLG
- CCNG2
- CCNL2
- CCPG1
- CD46
- CD82
- CDC14B
- CDK11A
- CDKN1A
- CDKN1C
- CFB
- CLCN6
- CLIC2
- CNTNAP1
- CPM
- CRTAP
- CSF1
- CST3
- CTNS
- CTSF
- CYBRD1
- CYP27A1
- DAB2
- DDX60L
- DNM1
- DPP7
- DPYSL2
- DUSP22
- ECHDC2
- EGFR
- EIF4E3
- ELL3
- ERRFI1
- ESYT2
- ETV1
- F10
- FABP3
- FADS1
- FADS2
- FAM171B
- GASK1B
- FCGRT
- FDPS
- FYCO1
- GABARAPL1
- GABBR1
- GATM
- GLS
- GNPTAB
- ADGRA2
- GSN
- H2AZ2
- HDAC5
- HECA
- HGSNAT
- HMGCS1
- IDI1
- IGBP1
- IL1R1
- IL6ST
- INSIG1
- ISCU
- ITPKB
- JAG1
- KDM5B
- KHNYN
- BLTP1
- KIT
- KLHL24
- KLHL5
- KLKB1
- LDB1
- LDLR
- LETMD1
- LIPA
- LOC283314
- LOC729013
- LPIN1
- LRIG2
- LRP1
- LSS
- LUM
- MAF
- MAGI2
- MAN1A1
- MBP
- MEF2D
- MEGF8
- MFGE8
- MRPS6
- MVD
- MXI1
- NCOA3
- NME1
- NUPR1
- NYNRIN
- OLFML2A
- OSBPL8
- PARP14
- PBXIP1
- PCMTD1
- PDK2
- PDZRN3
- CPQ
- PHF21A
- PIK3IP1
- PKIG
- PLA2R1
- PLD3
- PLXNB1
- PNRC1
- POR
- PPAN
- PPIF
- PRUNE2
- PTPRU
- PYROXD2
- RAB11FIP2
- PLAAT4
- REV3L
- RFTN2
- RNF146
- RNF213
- RRM2B
- SAP30L
- SATB1
- MSMO1
- SCD
- SELENBP1
- SEPTIN11
- SERPING1
- SESN1
- SESN2
- SFTPB
- SLC22A17
- SLC25A36
- SLC27A1
- SLC40A1
- SLPI
- SNRNP70
- SNX18
- SQLE
- SQOR
- SUMF1
- SVEP1
- SVIL
- FYRD1
- TFDP2
- TIMP2
- TMEM11
- TNFAIP2
- TNFAIP8
- TNFSF13
- TNXB
- TP53INP1
- TRANK1
- TRIM22
- TSC22D1
- TSC22D3
- UNC13A
- VASH1
- WDR26
- WTAP
- YPEL3
- ZBTB17
- ZBTB47
- ZNF106
- ZKSCAN1
- ZNF219
- ZNF83
